NDC80 (Homo sapiens): relations recorded in curated interaction databases

NDC80 interacts with AAMDC (IntAct/BioGRID) [PMID 24981860]; ACBD5 (BioGRID) [PMID 34079125]; ACTB (HPRD) [PMID 10470015]; ACTN1 (HPRD) [PMID 10470015]; ADD1 (BioGRID) [PMID 35831314]; AKAP9 (BioGRID) [PMID 34079125]; ALMS1 (BioGRID) [PMID 34079125]; AMOT (IntAct/BioGRID) [PMID 24981860, 34079125]; AMOTL2 (IntAct/BioGRID/HPRD) [PMID 16189514, 29892012, 31515488]; ANAPC2 (BioGRID) [PMID 34079125]; ANGPT4 (BioGRID) [PMID 33961781]; ANKRD26 (BioGRID) [PMID 34079125]; ASPM (BioGRID) [PMID 34079125]; ATF2 (BIND) [PMID 15546613]; ATF4 (IntAct/BioGRID) [PMID 25416956, 29892012, 31515488, 32296183]; ATG16L1 (BioGRID) [PMID 37689310]; ATP5PO (IntAct/BioGRID) [PMID 25416956]; ATP6V1D (IntAct/BioGRID) [PMID 32296183]; ATXN2L (IntAct/BioGRID) [PMID 24981860]; AURKA (BioGRID/HPRD) [PMID 14602875]; AURKB (BioGRID/HPRD) [PMID 14602875]; BICD2 (BioGRID) [PMID 28718761, 34079125]; BIRC6 (BioGRID) [PMID 34079125]; BLOC1S6 (IntAct/BioGRID/HPRD) [PMID 16189514]; BOLA2 (IntAct/BioGRID) [PMID 24981860].
NDC80 interacts with BOLA2B (IntAct/BioGRID) [PMID 24981860]; BORCS6 (BioGRID) [PMID 34079125]; BUB1 (IntAct/BioGRID) [PMID 20360068, 28514442, 33961781]; BUB1B (IntAct/BioGRID) [PMID 25852190]; C19orf44 (BioGRID) [PMID 34079125]; C2CD3 (BioGRID) [PMID 34079125]; CAGE1 (IntAct/BioGRID) [PMID 32296183]; CALCOCO1 (IntAct/BioGRID/HPRD) [PMID 16189514, 25416956, 33961781]; CAMSAP1 (BioGRID) [PMID 34079125]; CAMSAP2 (BioGRID) [PMID 34079125]; CAMSAP3 (BioGRID) [PMID 34079125]; CCDC136 (BioGRID) [PMID 32296183]; CCDC138 (BioGRID) [PMID 34079125]; CCDC14 (BioGRID) [PMID 34079125]; CCDC18 (BioGRID) [PMID 34079125]; CCDC22 (BioGRID) [PMID 34079125]; CCDC57 (BioGRID) [PMID 34079125]; CCDC61 (BioGRID) [PMID 34079125]; CCDC66 (BioGRID) [PMID 34079125]; CCDC68 (IntAct/BioGRID) [PMID 26186194, 28514442, 33961781]; CCDC77 (BioGRID) [PMID 34079125]; CCDC85C (BioGRID) [PMID 34079125]; CCHCR1 (IntAct/BioGRID) [PMID 25416956, 29892012, 32296183, 34079125]; CCNB1 (BioGRID) [PMID 22939629]; CCNB2 (BioGRID) [PMID 34079125].
NDC80 interacts with CCNF (BioGRID) [PMID 36114006]; CCNH (IntAct/BioGRID) [PMID 25416956]; CCNK (IntAct/BioGRID) [PMID 25416956]; CCP110 (BioGRID) [PMID 34079125]; CDC5L (IntAct/BioGRID) [PMID 20467437]; CDK5RAP2 (BioGRID) [PMID 34079125]; CDK9 (IntAct/BioGRID) [PMID 24981860]; CDT1 (IntAct/DIP) [PMID 22581055]; CENPB (IntAct) [PMID 11266451]; CENPC (IntAct/BioGRID) [PMID 28514442, 33961781]; CENPE (IntAct/BioGRID) [PMID 17535814, 34079125]; CENPH (IntAct/BioGRID) [PMID 15713649, 32296183, 33961781, 34079125]; CENPJ (BioGRID) [PMID 34079125]; CENPU (BioGRID) [PMID 33961781]; CEP128 (BioGRID) [PMID 34079125]; CEP131 (BioGRID) [PMID 34079125]; CEP135 (BioGRID) [PMID 34079125]; CEP152 (BioGRID) [PMID 34079125]; CEP162 (BioGRID) [PMID 34079125]; CEP164 (BioGRID) [PMID 34079125]; CEP170B (BioGRID) [PMID 34079125]; CEP192 (BioGRID) [PMID 34079125]; CEP250 (BioGRID) [PMID 34079125]; CEP290 (BioGRID) [PMID 34079125]; CEP295 (BioGRID) [PMID 34079125].
NDC80 interacts with CEP350 (BioGRID) [PMID 34079125]; CEP55 (BioGRID) [PMID 34079125]; CEP63 (IntAct/BioGRID) [PMID 32296183, 34079125]; CEP72 (BioGRID) [PMID 34079125]; CEP85 (BioGRID) [PMID 34079125]; CEP85L (BioGRID) [PMID 34079125]; CEP89 (BioGRID) [PMID 34079125]; CEP95 (BioGRID) [PMID 34079125]; CEP97 (BioGRID) [PMID 34079125]; CFAP184 (BioGRID) [PMID 33961781]; CIP2A (BioGRID) [PMID 25833693]; CKAP5 (BioGRID) [PMID 27156448, 33377866]; CLIP1 (IntAct) [PMID 20664522]; CNTLN (BioGRID) [PMID 34079125]; CNTROB (BioGRID) [PMID 34079125]; COP1 (BioGRID) [PMID 37689310]; CPSF7 (IntAct/BioGRID) [PMID 24981860]; CSNK1E (BioGRID) [PMID 34079125]; CSPP1 (BioGRID) [PMID 34079125]; CSTPP1 (BioGRID) [PMID 34079125]; CTTN (IntAct/BioGRID) [PMID 24981860]; DCAF13 (BioGRID) [PMID 33961781]; DCTN1 (IntAct/BioGRID) [PMID 20664522, 26638075, 34079125]; DDX42 (IntAct/BioGRID) [PMID 24981860]; DDX6 (IntAct/BioGRID) [PMID 24981860].
NDC80 interacts with DIAPH3 (BioGRID) [PMID 34079125]; DLG5 (BioGRID) [PMID 34079125]; DNAJC3 (BioGRID) [PMID 35831314]; DNAJC7 (BioGRID) [PMID 35271311]; DSN1 (IntAct/BioGRID/HPRD) [PMID 15824131, 26186194, 26496610, 27705803, 28514442, 33961781]; DYNC1I2 (BioGRID) [PMID 28718761]; DZIP3 (BioGRID) [PMID 34079125]; E2F1 (BIND) [PMID 11799066, 11799067, 12808131]; E2F4 (BIND) [PMID 11799066, 11799067, 15525513]; EDRF1 (BioGRID) [PMID 34079125]; EFL1 (BioGRID) [PMID 35831314]; EGLN3 (IntAct/BioGRID) [PMID 26972000]; EIF5A (IntAct/BioGRID) [PMID 24981860]; ENTR1 (BioGRID) [PMID 34079125]; EPS15L1 (IntAct/BioGRID) [PMID 32296183, 33961781]; ERC1 (BioGRID) [PMID 34079125]; ESCO2 (BioGRID) [PMID 33961781]; ESR1 (BioGRID) [PMID 26389696]; EXOC1 (IntAct/BioGRID) [PMID 28514442, 33961781]; EXOC4 (BioGRID) [PMID 34079125]; EXOC8 (IntAct/BioGRID) [PMID 32296183]; FAM118B (BioGRID) [PMID 35831314]; FAM170A (IntAct/BioGRID) [PMID 28514442, 33961781]; FAM9C (IntAct/BioGRID) [PMID 32296183, 33961781]; FOCAD (BioGRID) [PMID 33961781].
NDC80 interacts with FRS3 (HPRD) [PMID 14602875, 14699129]; GAS2L1 (HPRD) [PMID 15824131]; GCC2 (BioGRID) [PMID 34079125]; GNB2 (BioGRID) [PMID 37689310]; GOLGA2 (IntAct/BioGRID) [PMID 32296183]; GOLGA3 (BioGRID) [PMID 34079125]; GTF2I (BioGRID) [PMID 35831314]; H2BC9 (IntAct/BioGRID) [PMID 30021884]; HAUS1 (IntAct/BioGRID) [PMID 25416956]; HAUS2 (BioGRID) [PMID 34079125]; HAUS3 (BioGRID) [PMID 34079125]; HAUS4 (BioGRID) [PMID 34079125]; HAUS5 (BioGRID) [PMID 34079125]; HAUS6 (BioGRID) [PMID 34079125]; HAUS7 (BioGRID) [PMID 34079125]; HAUS8 (BioGRID) [PMID 34079125]; HAX1 (BioGRID) [PMID 32877691]; HERC1 (BioGRID) [PMID 34079125]; HERC2 (BioGRID) [PMID 34079125]; HEXIM1 (BioGRID) [PMID 33961781]; HGS (IntAct/BioGRID) [PMID 25416956, 32296183]; HIP1R (IntAct/BioGRID) [PMID 32296183, 33961781, 34079125]; HMMR (BioGRID) [PMID 34079125]; HNF4A (BIND) [PMID 14988562]; HSPA4 (BioGRID) [PMID 35271311].
NDC80 interacts with ICE1 (BioGRID) [PMID 34079125]; IFT20 (IntAct/BioGRID) [PMID 25416956]; IFT57 (BioGRID) [PMID 34079125]; IFT74 (BioGRID) [PMID 34079125]; IFT81 (IntAct/BioGRID) [PMID 26186194, 28514442, 33961781, 34079125]; INPP1 (BioGRID) [PMID 24722188]; JUN (BIND) [PMID 15546613]; KANK1 (BioGRID) [PMID 34079125]; KANK2 (BioGRID) [PMID 34079125]; KIAA0753 (BioGRID) [PMID 34079125]; KIAA1217 (BioGRID) [PMID 34079125]; KIAA1328 (BioGRID) [PMID 34079125]; KIAA1671 (BioGRID) [PMID 34079125]; KIF14 (BioGRID) [PMID 34079125]; KIF15 (BioGRID) [PMID 34079125]; KIF7 (BioGRID) [PMID 34079125]; KIFC3 (IntAct/BioGRID) [PMID 32296183]; KIZ (BioGRID) [PMID 34079125]; KLC3 (IntAct/BioGRID) [PMID 25416956]; KLHL12 (IntAct/BioGRID/HPRD) [PMID 16189514]; KNL1 (IntAct/BioGRID) [PMID 21199919, 26496610, 33961781, 34079125]; KRT19 (BioGRID) [PMID 34079125]; KRT27 (IntAct/BioGRID) [PMID 32296183]; KRT39 (BioGRID) [PMID 33961781]; KRT6B (IntAct/BioGRID) [PMID 25416956].
NDC80 interacts with KRT75 (IntAct/BioGRID) [PMID 32296183]; KRT78 (BioGRID) [PMID 33961781]; KRT8 (BioGRID) [PMID 34079125]; LNX1 (IntAct/BioGRID) [PMID 32296183]; LRRC49 (BioGRID) [PMID 34079125]; LRRCC1 (BioGRID) [PMID 34079125]; LSM12 (IntAct/BioGRID) [PMID 24981860]; LUZP1 (BioGRID) [PMID 34079125]; MAD1L1 (HPRD) [PMID 12351790]; MAD2L1 (HPRD) [PMID 12351790]; MAP7D2 (BioGRID) [PMID 34079125]; MAP9 (BioGRID) [PMID 33961781]; MAPRE3 (BioGRID) [PMID 34079125]; MED4 (IntAct/BioGRID) [PMID 25281560, 25416956, 34079125]; METTL17 (IntAct/BioGRID) [PMID 24981860]; MFAP1 (IntAct/BioGRID) [PMID 25416956]; MIA3 (BioGRID) [PMID 34079125]; MIB1 (BioGRID) [PMID 34079125]; MIS12 (IntAct/BioGRID/HPRD) [PMID 15371340, 15502821, 15824131, 20360068, 21199919, 26496610 and 2 more]; MLF1 (IntAct/BioGRID) [PMID 28514442, 33961781]; MPHOSPH9 (BioGRID) [PMID 34079125]; MTCL1 (BioGRID) [PMID 34079125]; MTCL2 (BioGRID) [PMID 34079125]; MTDH (BioGRID) [PMID 33961781]; MYC (BIND) [PMID 15856024].
NDC80 interacts with MYCBP (IntAct/BioGRID) [PMID 24981860]; MYO5C (BioGRID) [PMID 34079125]; NAV1 (BioGRID) [PMID 34079125]; NDE1 (IntAct/BioGRID) [PMID 24722188]; NDEL1 (IntAct/BioGRID) [PMID 25416956, 29892012]; NEK2 (IntAct/BioGRID/HPRD) [PMID 9295362, 12386167, 21900206]; NHS (BioGRID) [PMID 34079125]; NHSL1 (BioGRID) [PMID 34079125]; NIN (BioGRID) [PMID 28718761, 33961781, 34079125]; NONO (IntAct/BioGRID) [PMID 24981860]; NSL1 (IntAct/BioGRID/HPRD) [PMID 15824131, 20231385, 21199919, 22939629, 26186194, 28514442 and 1 more]; NSRP1 (IntAct/BioGRID) [PMID 24981860]; NSUN2 (BioGRID) [PMID 35831314]; NTAQ1 (IntAct/BioGRID) [PMID 28514442, 33961781]; NTRK1 (BioGRID) [PMID 25921289]; NUDT21 (IntAct/BioGRID) [PMID 24981860]; NUF2 (IntAct/DIP/BioGRID) [PMID 14602875, 14699129, 15961401, 17129783, 18455984, 20360068 and 11 more]; NUFIP2 (IntAct/BioGRID) [PMID 24981860]; NXF1 (BioGRID) [PMID 22658674]; ODF2 (BioGRID) [PMID 34079125]; ODF2L (BioGRID) [PMID 34079125]; OFD1 (IntAct/BioGRID) [PMID 26638075, 34079125]; OPA1 (BioGRID) [PMID 34079125]; ORC6 (DIP) [PMID 22581055]; OSBPL1A (BioGRID) [PMID 34079125].
NDC80 interacts with P3H3 (HPRD) [PMID 11309420]; PCM1 (IntAct/BioGRID) [PMID 26638075, 27107012, 34079125]; PCNT (BioGRID) [PMID 34079125]; PDCD11 (BioGRID) [PMID 33961781]; PFDN1 (IntAct/BioGRID) [PMID 21900206]; PGAM5 (BioGRID) [PMID 34079125]; PHF3 (BioGRID) [PMID 33961781]; PHLDB2 (BioGRID) [PMID 34079125]; PIBF1 (BioGRID) [PMID 34079125]; PLEKHA4 (BioGRID) [PMID 31091453]; PLEKHG1 (BioGRID) [PMID 34079125]; PLK1 (BioGRID) [PMID 22939629]; PLS1 (BioGRID) [PMID 26344197]; PMF1 (IntAct/BioGRID) [PMID 28514442, 33961781]; POLR2A (BIND) [PMID 15899964]; PPIL4 (IntAct/BioGRID) [PMID 24981860]; PPP1CC (IntAct/BioGRID) [PMID 26186194, 28514442, 33961781]; PPP1R13B (IntAct/BioGRID) [PMID 32296183]; PSMC2 (BioGRID/HPRD) [PMID 9295362]; PSPC1 (IntAct/BioGRID) [PMID 24981860]; RAD50 (BioGRID) [PMID 34079125]; RB1 (BIND/HPRD) [PMID 10409732, 12391156]; RBL2 (BIND) [PMID 15525513]; RBM14 (BioGRID) [PMID 33961781]; RBM27 (BioGRID) [PMID 33961781].
NDC80 interacts with RBMXL1 (BioGRID) [PMID 33961781]; RET (BioGRID) [PMID 26638075, 27107012, 34079125]; RGPD5 (BioGRID) [PMID 34079125]; RGPD6 (BioGRID) [PMID 34079125]; RNF4 (BioGRID) [PMID 29180619]; ROCK1 (BioGRID) [PMID 35831314]; ROCK2 (BioGRID) [PMID 35831314]; RPGRIP1L (BioGRID) [PMID 34079125]; RPL23A (IntAct/BioGRID) [PMID 24981860]; RPS19 (IntAct/BioGRID) [PMID 24981860]; RUFY4 (IntAct/BioGRID) [PMID 25416956, 29892012, 32296183, 33961781]; RUNX1 (BioGRID) [PMID 28533407]; SART1 (IntAct/BioGRID) [PMID 24981860]; SCLT1 (BioGRID) [PMID 34079125]; SFPQ (IntAct/BioGRID) [PMID 24981860]; SFR1 (IntAct/BioGRID) [PMID 25416956]; SGF29 (IntAct/BioGRID) [PMID 25416956, 32296183, 33961781, 34079125]; SH3GLB1 (BioGRID) [PMID 34079125]; SHMT2 (BioGRID) [PMID 22658674]; SKA1 (IntAct/BioGRID) [PMID 17093495, 22371557]; SKA3 (BioGRID) [PMID 28479321]; SKP1 (IntAct/BioGRID) [PMID 27705803]; SMC1A (IntAct/BioGRID/HPRD) [PMID 9295362, 23361318, 26344197]; SMC3 (IntAct) [PMID 23361318]; SNW1 (IntAct/BioGRID) [PMID 20467437].
NDC80 interacts with SNX6 (BioGRID) [PMID 34079125]; SPAG5 (BioGRID) [PMID 34079125]; SPATA24 (BioGRID) [PMID 34079125]; SPC24 (IntAct/DIP/BioGRID/HPRD) [PMID 14699129, 15824131, 15961401, 18455984, 20360068, 22939629 and 7 more]; SPC25 (IntAct/DIP/BioGRID/HPRD) [PMID 14699129, 15961401, 20360068, 22939629, 24981860, 25416956 and 6 more]; SPICE1 (IntAct/BioGRID) [PMID 26638075, 34079125]; SSX2IP (BioGRID) [PMID 34079125]; STX11 (IntAct/BioGRID) [PMID 25416956]; SYCE1 (BioGRID) [PMID 33961781]; SYNC (IntAct/BioGRID) [PMID 28514442, 33961781]; SYNE1 (BioGRID) [PMID 34079125]; SYNE2 (BioGRID) [PMID 34079125]; TAF1 (BIND) [PMID 12808131, 15899964, 15988478]; TBC1D31 (BioGRID) [PMID 34079125]; TBK1 (BioGRID) [PMID 34079125]; TCHP (BioGRID) [PMID 34079125]; TEX9 (BioGRID) [PMID 34079125]; TFIP11 (IntAct/BioGRID) [PMID 25416956, 32296183]; THOC7 (IntAct/BioGRID) [PMID 32296183]; TNIP1 (IntAct/BioGRID) [PMID 25416956, 29892012, 31515488, 32296183, 34079125]; TOM1L1 (IntAct/BioGRID/HPRD) [PMID 16169070]; TOP1 (IntAct/BioGRID) [PMID 24981860]; TOP3B (BioGRID) [PMID 33961781]; TP53BP2 (IntAct/BioGRID) [PMID 25416956, 32296183, 34079125]; TPGS1 (BioGRID) [PMID 34079125].
NDC80 interacts with TPST2 (BioGRID) [PMID 33961781]; TRIM36 (BioGRID) [PMID 34079125]; TRIM67 (BioGRID) [PMID 36215168]; TRPM7 (BioGRID) [PMID 34079125]; TTK (IntAct/DIP/BioGRID) [PMID 26068854, 34079125]; TTLL5 (BioGRID) [PMID 34079125]; TUBA1A (BioGRID) [PMID 34079125]; TXLNA (IntAct/BioGRID) [PMID 25416956, 29892012, 30886144, 31515488, 34079125]; TXLNG (BioGRID) [PMID 34079125]; UACA (BioGRID) [PMID 34079125]; USHBP1 (IntAct/BioGRID/HPRD) [PMID 16189514, 32296183]; USP36 (BioGRID) [PMID 33961781]; UTP11 (BioGRID) [PMID 33961781]; VCL (BioGRID) [PMID 34079125]; VPS33A (BioGRID) [PMID 29778605]; VPS52 (IntAct/BioGRID) [PMID 32296183]; WASHC1 (BioGRID) [PMID 32296183]; WASHC3 (IntAct/BioGRID/HPRD) [PMID 16189514, 25416956, 29892012, 31515488, 32296183]; WDR46 (BioGRID) [PMID 33961781]; WDR82 (IntAct/BioGRID) [PMID 24981860]; WDR90 (BioGRID) [PMID 34079125]; WRAP73 (BioGRID) [PMID 34079125]; XPO5 (BioGRID) [PMID 35831314]; ZBTB17 (BIND) [PMID 15856024]; ZNF655 (IntAct/BioGRID) [PMID 32296183].
NDC80 interacts with ZRANB1 (BioGRID) [PMID 35944360]; ZW10 (IntAct/HPRD) [PMID 16732327]; ZWINT (IntAct/BioGRID/HPRD) [PMID 15824131, 16732327, 20360068, 25416956, 26186194, 26496610 and 3 more]; ZYX (HPRD) [PMID 15004028].
NDC80 is in a complex with KNL1 (CORUM) [PMID 15824131]; MIS12 (CORUM) [PMID 15824131]; NUF2 (IntAct/CORUM) [PMID 12925767, 14681455, 14699129, 15509863, 15661517, 23418356]; SPC24 (IntAct/CORUM) [PMID 12925767, 14681455, 14699129, 15509863, 15661517, 15824131 and 1 more]; SPC25 (IntAct/CORUM) [PMID 12925767, 14681455, 14699129, 15509863, 15661517, 23418356]; ZWINT (CORUM) [PMID 15824131].